# telomeric repeat DNA binding

Organism: Candida tropicalis MYA-3404
Source: Gene Ontology annotations
Aspect: molecular function
Evidence codes: IEA electronic annotation

Any molecular function by which a gene product interacts selectively and non-covalently with a telomeric DNA repeat sequence.

Genes annotated directly: enables, IEA (4):
EST3, RAP1, RBF1, TBF1

Further genes annotated to more specific terms (1):
RIM1

Identifier: GO:0042162
Synonyms: telomeric repeat binding
Parent terms: is a sequence-specific DNA binding
Child terms with annotated genes: single-stranded telomeric DNA binding (1)
